Disease: Charcot-Marie-Tooth disease type 4B2
Species: Xenopus laevis
Database: Alliance of Genome Resources disease annotations
Description: A Charcot-Marie-Tooth disease type 4 that has material basis in mutation in the SBF2 gene.
Identifier: DOID:0110190
Synonyms: Charcot-Marie-Tooth disease, demyelinating, type 4B2; Charcot-Marie-Tooth Disease Type 4B2, with Early-Onset Glaucoma; Charcot-Marie-Tooth Disease, With Focally Folded Myelin Sheaths, Autosomal Recessive, Type 4B2; Charcot-Marie-Tooth neuropathy type 4B2; Charcot-Marie-Tooth neuropathy type 4B2, with early-onset glaucoma; CMT4B2
Parent terms: is a Charcot-Marie-Tooth disease type 4; is a autosomal recessive disease; is a Early-Onset Glaucoma
Evidence codes: IEA electronic annotation

Associated genes (2):
- sbf2.L (SET binding factor 2 L homeolog): implicated via orthology, IEA based on SBF2 (Hsa)
- sbf2.S (SET binding factor 2 S homeolog): implicated via orthology, IEA based on SBF2 (Hsa)
